Organism: Canis lupus familiaris
Source: Gene Ontology annotations
Aspect: biological process
Evidence codes: IEA electronic annotation

Genes annotated directly (1):
- GATA6 (GATA binding protein 6): involved in, IEA

Further genes annotated to more specific terms (3):
ACOD1 IL17F KLK7

GO term: regulation of antimicrobial humoral response
Any process that modulates the frequency, rate, or extent of an antimicrobial humoral response.
Identifier: GO:0002759
Parent terms: is a regulation of response to biotic stimulus; is a regulation of humoral immune response; is a regulation of defense response; is a regulation of response to external stimulus
Regulates: regulates antimicrobial humoral response
Child terms with annotated genes: positive regulation of antimicrobial humoral response (3); regulation of antimicrobial peptide production (2)
